Organism: Homo sapiens
Source: Enrichr library Rummagene signatures
Set type: gene sets mined from supplementary tables of open-access papers
Resource: https://rummagene.com/

Labelled down (132):
CGB2, COL7A1, VPS37D, SGK1, TBC1D19, TIMP2, FBXO34, MT2A, SREBF1, HSD17B8, MEIS1, LOX, LGALS1, MEA1, EIF3I, CGB1, RPL12, HOXB5, IFIH1, TM9SF1, AP3S1, GGNBP2, TCF4, RPS12, EFNB2,
SYT11, EPHX1, TEX264, PURB, UQCC2, CHIC2, PPP3CB, TSC22D1, HOXB8, RBMS1, ZFHX3, IAH1, ATP5MGL, ZNF385A, CGB3, ETFA, SLC25A4, SLIT2, USP19, NFIB, SERTAD2, NFIX, RPL30, YIF1A, EXT1,
DDX41, H2AC8, RAB10, FAM53C, PICALM, TMEM150A, PCDH19, CGB5, RPLP0P6, TAF10, DCAF5, LEFTY2, NUMBL, NFKBIA, PITX1, MT1X, VPS53, APOBEC3H, IDH3G, RPLP0, SH3PXD2A, PPP3R1, PDGFA, CRYAB, LAMP2,
TWIST2, BTG1, BECN1, LHB, TENM4, BCL2L1, IRF2BPL, APOBEC3G, HOXA5, ACTR10, TRAPPC3, DACT3, APOBEC3F, TSHZ1, SNX2, FBXO33, TRIM44, SLMAP, APP, SKI, APOBEC3D, CLIP3, APOBEC3B, DNPEP, CASK,
S100A6, BAX, BAG6, CHPF2, UBXN1, MNT, FTL, TCEA3, CGB8, SCAMP2, CEBPB, CSNK2A2, ATP5MG, TTC39C, NRBP1, CAMK2G, PSENEN, NUP88, ZNF148, CLCF1, UBR4, CGB7, HOXC8, PRRX1, FXR2,
CSK, H2AC4, SCO2, EGR1, JUND, PRR7, DDAH2

Gene set: PMC3226433-1756-8935-4-20-S1.XLS-Table S5 Miz-1 KD Gene Exp chan-Genes Down-Regulated In Miz-1 KD hESC
Study: PMC3226433
